regulation of cell growth
Bos taurus, Gene Ontology annotations

Any process that modulates the frequency, rate, extent or direction of cell growth.

Identifier: GO:0001558
Parent terms: is a regulation of growth; is a regulation of cellular component organization
Regulates: regulates cell growth
Child terms with annotated genes: regulation of cell growth by extracellular stimulus (1); positive regulation of cell growth (59); negative regulation of cell growth (68); regulation of cell growth involved in cardiac muscle cell development (2); regulation of extent of cell growth (28); regulation of chondrocyte hypertrophy (1); regulation of dendrite extension (7)
Aspect: biological process
Evidence codes: IEA electronic annotation; ISS sequence or structural similarity

Genes annotated directly (7):
- BAP1 (BRCA1 associated deubiquitinase 1): involved in, ISS; IEA
- CREB3 (cAMP responsive element binding protein 3): involved in, ISS
- DCUN1D5 (defective in cullin neddylation 1 domain containing 5): involved in, ISS; IEA
- LAMTOR1 (late endosomal/lysosomal adaptor, MAPK and MTOR activator 1): involved in, ISS
- LAMTOR2 (late endosomal/lysosomal adaptor, MAPK and MTOR activator 2): involved in, ISS; IEA
- MAD2L2 (mitotic arrest deficient 2 like 2): involved in, IEA; ISS
- URI1 (URI1 prefoldin like chaperone): involved in, IEA; ISS

Genes annotated directly: involved in, IEA (13):
ATAD3A, BMPR2, IGFBP7, IGFBPL1, ING4, JADE1, KAZALD1, KIF14, MTOR, NUBP1, PTCH2, RPTOR, STK11

Further genes annotated to more specific terms (126):
CDKN2D WT1 LATS2 PSMD10 VIM DSCAM MUL1 ACVR1B EIF4G2 SMAD7 HDGFL2 SEMA3G PML RB1 UNC13A TP53 SYT3 SMAD3 EFNA5 CYP27B1 IP6K2 MINAR1 ADAM17 DCUN1D3 INHBA
MAP3K13 SIN3A RBBP7 DIP2B ADAM10 BCL6 POU4F2 PLXNA4 GJA1 CXCL16 JUP CPNE9 TSPYL2 RERG ERBB2 PLXNA3 NME6 TWF2 GAS1 SPHK2 EIF4G1 SEMA4D ISLR MMP14 VGLL4
CDH2 FHL1 BMP10 SESN2 TGFB1 SFN SH3BP4 SDCBP IGF1 EPHA7 TGFB2 ARMC12 MT3 MTPN SLC25A33 EDN1 SLIT2 TRIM32 DNM2 DDX49 PTPRJ YAP1 FRZB GDF2 ADAM15
DCSTAMP DCBLD2 NCBP1 ISLR2 CEP43 HNF4A ZNF639 HYAL1 MYL2 HYAL2 A0AAF6ZDH4 EXOSC9 EGFR ZFYVE27 NEDD4L CDKN2AIP ABL1 SUPV3L1 SMARCA2 SEMA7A FBP1 SMARCA4 RACK1 SLC44A4 CDKN1A
CGRRF1 KIF26A CSNK2A1 BRCA1 EXOSC2 SOX17 CIB1 MEGF8 NAIF1 OSGIN1 DACT3 AKT1 DERL2 CDKL3 CDKN2A RIMS1 PTPRS ITSN2 MAP2 EXOSC4 PPT1 RTN4 CCDC85B PPP1R9B HRG
ACVRL1
